Disease: X-linked agammaglobulinemia
Species: Mus musculus
Database: Rat Genome Database disease ontology annotations
Description: An agammaglobulinemia that is that has material basis in a mutation in the Bruton's tyrosine kinase (BTK) gene on the X chromosome resulting in X-linked agammaglobulinemia type 1, which is an immunodeficiency characterized by the failure to produce mature B lymphocytes, and associated with a failure of Ig heavy chain rearrangement.
Identifier: DOID:14179
Synonyms: agammaglobulinemia, Bruton tyrosine kinase; agammaglobulinemia, BTK; AGAMMAGLOBULINEMIA, X-LINKED, TYPE 1; Agammaglobulinemia, X-Linked, Type I; AGMX1; Bruton's agammaglobulinaemia
Parent terms: is a X-linked recessive disease; is a agammaglobulinemia
Child terms with annotated genes: immunodeficiency 61 (1)
Evidence codes: IAGP association of genotype and phenotype; ISO sequence orthology

Genes annotated directly (2):
- Btk (Bruton agammaglobulinemia tyrosine kinase): IAGP from MouseDO; ISO from OMIM; ISO from ClinVar PMID:10092645; 3 more | ameliorates, ISO PMID:15142874; ISO PMID:20574453
- Pik3r1 (phosphoinositide-3-kinase regulatory subunit 1): IAGP from MouseDO

Further genes annotated to more specific terms (1):
Sh3kbp1
